Organism: Mus musculus
Source: miEAA, GO Annotations indirect mature

microRNAs (110):
mmu-let-7b-5p, mmu-let-7c-5p, mmu-miR-1192, mmu-miR-1195, mmu-miR-122-5p, mmu-miR-124-3p, mmu-miR-125b-2-3p, mmu-miR-129-5p, mmu-miR-1298-5p, mmu-miR-134-5p, mmu-miR-136-5p, mmu-miR-138-5p, mmu-miR-139-5p, mmu-miR-143-5p, mmu-miR-145a-5p, mmu-miR-146a-5p, mmu-miR-148a-3p, mmu-miR-149-5p, mmu-miR-155-3p, mmu-miR-155-5p, mmu-miR-15a-5p, mmu-miR-16-5p, mmu-miR-17-5p, mmu-miR-181a-5p, mmu-miR-183-5p,
mmu-miR-184-3p, mmu-miR-185-5p, mmu-miR-188-3p, mmu-miR-1897-5p, mmu-miR-1943-5p, mmu-miR-195a-5p, mmu-miR-19a-3p, mmu-miR-19b-3p, mmu-miR-200c-3p, mmu-miR-205-5p, mmu-miR-208a-3p, mmu-miR-208b-3p, mmu-miR-20a-5p, mmu-miR-21a-5p, mmu-miR-223-3p, mmu-miR-224-5p, mmu-miR-24-3p, mmu-miR-26a-5p, mmu-miR-27a-3p, mmu-miR-297a-5p, mmu-miR-29b-3p, mmu-miR-301b-3p, mmu-miR-302a-3p, mmu-miR-3059-5p, mmu-miR-3065-5p,
mmu-miR-3089-5p, mmu-miR-30e-5p, mmu-miR-31-5p, mmu-miR-324-3p, mmu-miR-329-3p, mmu-miR-340-5p, mmu-miR-344-3p, mmu-miR-344d-3p, mmu-miR-344e-3p, mmu-miR-3473a, mmu-miR-3473d, mmu-miR-34a-5p, mmu-miR-34b-5p, mmu-miR-362-3p, mmu-miR-362-5p, mmu-miR-369-3p, mmu-miR-374b-5p, mmu-miR-378b, mmu-miR-410-3p, mmu-miR-425-5p, mmu-miR-448-3p, mmu-miR-449a-5p, mmu-miR-451a, mmu-miR-466f-3p, mmu-miR-466i-3p,
mmu-miR-466m-3p, mmu-miR-466o-3p, mmu-miR-466q, mmu-miR-467f, mmu-miR-495-3p, mmu-miR-497a-5p, mmu-miR-499-5p, mmu-miR-501-5p, mmu-miR-5101, mmu-miR-511-3p, mmu-miR-5128, mmu-miR-541-5p, mmu-miR-544-5p, mmu-miR-546, mmu-miR-669c-3p, mmu-miR-669e-5p, mmu-miR-669f-3p, mmu-miR-669h-3p, mmu-miR-669i, mmu-miR-669j, mmu-miR-669k-3p, mmu-miR-673-5p, mmu-miR-674-5p, mmu-miR-675-3p, mmu-miR-687,
mmu-miR-692, mmu-miR-709, mmu-miR-713, mmu-miR-741-3p, mmu-miR-758-3p, mmu-miR-7b-5p, mmu-miR-875-3p, mmu-miR-882, mmu-miR-9-5p, mmu-miR-98-5p

microRNA set: Wnt signaling pathway (GO:0016055)
